# positive regulation of neutrophil degranulation

Organism: Rattus norvegicus
Source: Gene Ontology annotations
Aspect: biological process
Evidence codes: IBA biological aspect of ancestor; IEA electronic annotation; IMP mutant phenotype; ISO sequence orthology

Any process that activates or increases the frequency, rate or extent of neutrophil degranulation.

Genes annotated directly (5):
- Lypd10l1 (Ly6/PLAUR domain containing 10 like 1): involved in, IBA
- Itgam (integrin subunit alpha M): involved in, IEA; ISO
- Itgb2 (integrin subunit beta 2): involved in, IEA; ISO
- Ptafr (platelet-activating factor receptor): involved in, IMP PMID:2829894
- Cd177 (CD177 molecule): involved in, IBA; ISO

Identifier: GO:0043315
Synonyms: positive regulation of neutrophil granule exocytosis; up regulation of neutrophil degranulation; up-regulation of neutrophil degranulation; upregulation of neutrophil degranulation
Parent terms: is a positive regulation of myeloid leukocyte mediated immunity; is a positive regulation of leukocyte degranulation; is a regulation of neutrophil degranulation; is a positive regulation of immune response
Regulates: positively regulates neutrophil degranulation
